# regulation of systemic arterial blood pressure by endothelin

Organism: Bos taurus
Source: Gene Ontology annotations
Aspect: biological process
Evidence codes: IBA biological aspect of ancestor; IEA electronic annotation

The process in which endothelin modulates the force with which blood passes through the circulatory system. Endothelin is a hormone that is released by the endothelium, and it is a vasoconstrictor.

Genes annotated directly (2):
- EDN2 (endothelin 2): involved in, IEA; IBA
- EDN1 (endothelin 1): involved in, IBA; IEA

Identifier: GO:0003100
Parent terms: is a regulation of systemic arterial blood pressure by hormone
